Organism: Homo sapiens
Source: ChEA3 tissue library, endocrine glands
Content: genes co-expressed with the factor in samples of this tissue

Co-expressed genes (300):
CLDN3, VSIG2, UBTF, LRRC75B, RUSF1, SLC38A10, HIRA, DYNC2I2, ABHD12, BCAM, ALKAL1, MMP15, BMP7, CD81, RECQL5, NKX2-1, RAB25, LTBP3, RAB11B, APMAP, ARHGEF19, ACOX2, RHPN1, PGAP3, EPS8L1,
CNDP2, CNKSR1, TMEM125, PRPF6, CLIC3, RORC, ABHD14B, IFT140, PEF1, VEGFC, CERS4, DCAF8, LHPP, EPHB6, ST6GALNAC2, WDR86, CRIP2, ARVCF, ABCA2, ANXA9, USP20, EVPL, FUCA1, ZSCAN18, TPT1,
GGT1, CELSR2, FOXP4, ESRP2, PRSS8, ISLR, CPE, CCNI, ORMDL3, ELMO3, RING1, CAMSAP3, SLC6A13, CIRBP, SSH3, ZBTB42, AP1M2, EPCAM, ARHGEF16, ERBB2, TMEM9B, PBX2, ECRG4, C16orf89, SCNN1G,
RIOX2, EIF3L, RBPMS, HHEX, SPATA20, F11R, HNRNPUL2, FOLR1, ESAM, RPL39P40, RNF224, NT5C2, MYH14, TMEM141, DDAH2, RGS14, EEF1G, WDR6, NHERF2, CDK5RAP3, LCN12, PBXIP1, TNFSF13, ZBED2, HDAC1,
BDH2, NYNRIN, TDRP, SPACA5, MBD6, DUOXA1, PLXNB1, ANKS6, UBXN10, GSDMD, PYGO2, GGTLC1, KLHL22, MUC15, SOX9, REEP5, FAAH, TMEM129, PPARD, AIF1L, TPD52, S100A13, FMOD, PCP4, PPM1M,
DOC2GP, RPS3A, STK25, PRSS16, LTBP4, EPB41L4B, RAPGEF3, TMC4, C1orf210, OLFML2A, JUP, KRT18P13, F8A1, S100A1, TG, PPP1R14C, SLCO2A1, DRC11, SCRN2, PEBP4, MFSD6L, BHLHE41, FBF1, RBM17, PDIA3,
ZNF319, PDIK1L, RALY, KIF12, SALL1, ID4, TMEM37, AAMP, SNX1, GRID1, TOM1L2, RFTN1, RPS4X, DEAF1, CLPTM1L, MED29, RXRB, CTA-246H3.8, IGSF8, MEN1, HGSNAT, DLG3, IER2, MACROD1, IGFALS,
KIF22, PRUNE1, CCHCR1, SIX5, HOPX, ENTREP1, NCSTN, SCN4B, CFAP36, SPINT2, RNF128, DNAJB2, CRYGN, XXCOS-LUCA11.5, CORO1B, PLXNB2, GGT7, KCTD10, CTBP2, C11orf52, AQP1, CPSF7, GALNT18, AC012314.1, AC012314.2,
AC012314.3, AC012314.4, AC012314.5, AC012314.6, OR7E102P, KRT18, PRR15L, KRTDAP, FSCN2, PKMP3, MMP28, RNPEP, SDC2, FHIP1B, TAPBPL, PPFIBP2, PAN2, GFRA2, GNL1, TXNDC11, ENPP7P11, ZFP36L2, LGI3, PAK1, C1QTNF5,
GANAB, MVB12B, RRBP1, CIMAP3, MARCKSL1, C2CD5, PPIL2, TP53I11, TSHR, PAX8, SLC16A11, PRKCSH, MXRA8, CALCOCO1, ZMIZ1, ID1, UBA7, EPS8L2, ALDH5A1, RGL3, AGPAT1, SLC22A17, SEPTIN8, ARHGEF17, SLC25A29,
WFDC2, ACBD4, INHBB, CPQ, ZBTB7C, RPL9P8, SLC25A42, B3GNT9, PTPN21, PEX6, ZBTB4, VPS16, AKT1, GPX3, NFKBIL1, BCR, FOXE1, SORD, ECI1, KCTD15, ASAH1, HLA-DMB, ALDH1A1, PTPRA, OSBPL7,
CAPN1, DGCR2, RBBP8NL, CTBP1, CCDC187, TSC2, STXBP6, RPL22, MBTPS1, ZNF76, SLC35E2B, POGZ, SEMA4A, IL22RA1, SACK1H, GJD3, PPP1R21, COL23A1, SIGIRR, MARF1, SART1, CDC50B, TMED3, DUOXA2, DUOX1

Transcription factor: PATZ1 (POZ/BTB and AT hook containing zinc finger 1)
